cataract 43
Homo sapiens, GenCC gene-disease validity submissions

Identifier: MONDO:0014565

Genes (1):
- UNC45B (unc-45 myosin chaperone B): limited (unknown, Labcorp Genetics (formerly Invitae)) PMID:17586488 PMID:24549050; strong (autosomal dominant, G2P) PMID:24549050
